# Lymph node - mesenteric

Organism: Rattus norvegicus
Source: miEAA, Published expressed tissue mature

microRNAs (257):
rno-miR-204-5p, rno-miR-466b-5p, rno-miR-3559-5p, rno-miR-140-5p, rno-miR-28-5p, rno-miR-107-3p, rno-miR-34b-5p, rno-miR-500-3p, rno-miR-19b-3p, rno-miR-598-3p, rno-miR-652-3p, rno-miR-150-5p, rno-miR-144-3p, rno-miR-3593-3p, rno-miR-18a-5p, rno-miR-30e-3p, rno-miR-133a-3p, rno-let-7e, rno-miR-139-3p, rno-miR-499-5p, rno-miR-222-3p, rno-miR-1188-3p, rno-miR-30d-5p, rno-miR-374-5p, rno-miR-320-3p,
rno-miR-29a-3p, rno-miR-30a-5p, rno-miR-129-2-3p, rno-miR-30e-5p, rno-miR-3544, rno-miR-296-5p, rno-miR-362-3p, rno-miR-361-3p, rno-miR-193a-3p, rno-miR-1949, rno-miR-19a-3p, rno-miR-92b-3p, rno-miR-1-5p, rno-miR-141-3p, rno-miR-20a-5p, rno-miR-196a-5p, rno-miR-290, rno-miR-421-3p, rno-miR-135a-5p, rno-let-7b-3p, rno-miR-30c-5p, rno-miR-211-3p, rno-miR-484, rno-miR-347, rno-miR-3562,
rno-miR-3588, rno-miR-667-3p, rno-miR-345-3p, rno-miR-542-3p, rno-let-7a-5p, rno-miR-219a-5p, rno-miR-340-3p, rno-miR-34c-5p, rno-miR-194-5p, rno-miR-22-3p, rno-miR-196c-5p, rno-let-7d, rno-miR-342-5p, rno-miR-2985, rno-miR-30a-3p, rno-miR-98-5p, rno-miR-27a-3p, rno-miR-132-3p, rno-miR-218a-5p, rno-miR-409a-3p, rno-miR-3584-5p, rno-miR-26b-3p, rno-miR-505-3p, rno-miR-199a-3p, rno-miR-30b-3p,
rno-miR-674-5p, rno-miR-27b-3p, rno-miR-199a-5p, rno-miR-34a-5p, rno-miR-7b, rno-miR-125b-5p, rno-miR-106b-5p, rno-miR-92a-3p, rno-miR-21-5p, rno-miR-542-5p, rno-miR-30c-2-3p, rno-miR-146a-5p, rno-miR-212-3p, rno-miR-352, rno-miR-22-5p, rno-let-7f-5p, rno-miR-181d-5p, rno-miR-188-5p, rno-miR-30d-3p, rno-miR-99a-5p, rno-miR-184, rno-miR-298-5p, rno-miR-466b-3p, rno-miR-324-5p, rno-miR-483-3p,
rno-miR-1249, rno-miR-191a-3p, rno-let-7a-1-3p, rno-miR-3085, rno-miR-369-3p, rno-miR-26a-5p, rno-miR-378a-5p, rno-miR-24-2-5p, rno-miR-3593-5p, rno-miR-152-3p, rno-miR-425-5p, rno-miR-100-5p, rno-let-7b, rno-miR-143-3p, rno-miR-25-3p, rno-miR-23b-3p, rno-miR-532-5p, rno-miR-188-3p, rno-miR-363-3p, rno-miR-3549, rno-miR-322-5p, rno-miR-7a-1-3p, rno-miR-582-3p, rno-miR-338-3p, rno-miR-326-3p,
rno-miR-125a-3p, rno-miR-10a-5p, rno-miR-125a-5p, rno-miR-29a-5p, rno-miR-29c-5p, rno-miR-335, rno-miR-3547, rno-miR-532-3p, rno-miR-205, rno-miR-9a-5p, rno-miR-101a-3p, rno-miR-130b-3p, rno-miR-181a-5p, rno-miR-483-5p, rno-miR-146b-5p, rno-miR-301a-3p, rno-miR-324-3p, rno-miR-138-5p, rno-miR-505-5p, rno-miR-3580-3p, rno-miR-378a-3p, rno-miR-140-3p, rno-miR-29c-3p, rno-miR-192-5p, rno-miR-148b-3p,
rno-miR-449a-5p, rno-miR-211-5p, rno-miR-214-3p, rno-miR-872-5p, rno-miR-365-3p, rno-miR-96-5p, rno-miR-872-3p, rno-miR-551b-3p, rno-miR-328b-3p, rno-miR-126a-5p, rno-miR-16-5p, rno-miR-103-3p, rno-miR-15b-3p, rno-miR-190a-5p, rno-miR-3573-3p, rno-miR-328a-5p, rno-miR-702-3p, rno-miR-23a-3p, rno-miR-7a-5p, rno-miR-202-3p, rno-miR-3558-3p, rno-miR-135b-5p, rno-miR-186-5p, rno-miR-181b-5p, rno-miR-210-3p,
rno-miR-181c-5p, rno-miR-760-3p, rno-miR-19b-1-5p, rno-miR-17-1-3p, rno-miR-191a-5p, rno-let-7c-5p, rno-miR-21-3p, rno-miR-30b-5p, rno-miR-455-3p, rno-miR-17-5p, rno-miR-10b-5p, rno-miR-10b-3p, rno-miR-497-5p, rno-miR-340-5p, rno-miR-10a-3p, rno-miR-451-5p, rno-miR-99b-5p, rno-miR-101b-3p, rno-miR-200c-3p, rno-miR-361-5p, rno-miR-26b-5p, rno-let-7d-3p, rno-miR-327, rno-miR-31a-5p, rno-miR-99a-3p,
rno-miR-582-5p, rno-let-7i, rno-miR-331-5p, rno-miR-15b-5p, rno-miR-29b-3p, rno-miR-221-3p, rno-miR-24-3p, rno-miR-652-5p, rno-miR-215, rno-miR-503-5p, rno-miR-203a-3p, rno-miR-145-5p, rno-miR-342-3p, rno-miR-20b-5p, rno-miR-142-3p, rno-miR-142-5p, rno-miR-20a-3p, rno-miR-195-5p, rno-miR-1-3p, rno-miR-181a-1-3p, rno-miR-494-3p, rno-miR-362-5p, rno-miR-329-3p, rno-miR-136-5p, rno-miR-32-5p,
rno-miR-139-5p, rno-miR-1224, rno-miR-672-5p, rno-miR-93-5p, rno-miR-223-3p, rno-miR-129-1-3p, rno-miR-151-5p, rno-miR-674-3p, rno-miR-196b-5p, rno-miR-130a-3p, rno-miR-33-3p, rno-miR-331-3p, rno-miR-322-3p, rno-miR-450a-5p, rno-miR-664-3p, rno-miR-328a-3p, rno-miR-185-5p, rno-miR-466b-2-3p, rno-miR-126a-3p, rno-miR-133b-3p, rno-miR-423-5p, rno-miR-350, rno-miR-511-3p, rno-miR-30c-1-3p, rno-miR-33-5p,
rno-miR-130b-5p, rno-miR-345-5p, rno-miR-874-3p, rno-miR-128-3p, rno-miR-455-5p, rno-miR-150-3p, rno-miR-877
